Set: axonal transport (GO:0098930)
Species: Danio rerio
Database: FishEnrichr library GO Biological Process GeneRIF Predicted zscore
Set type: genes predicted for the term from their co-expression with genes already linked to it

Genes (66):
abcc5, apc, appb, asic1a, atp1a2a, atp6v0cb, atp6v1aa, atp6v1b2b, atp6v1h, cap2, cdk5r1b, celf2, clstn1, cntn1b, cplx2a, dctn2, dixdc1a, dkk3a, dmxl2, elavl4, fez1, flot1a, gabrb2a, gbp4, gnb5b,
gpr151, homer1b, hsp70.3, hsp90aa1.2, irx3b, kidins220b, kif1b, lgr4, lhx9, lurap1, mapk8b, mapk8ip3, msi2b, mylpfa, ncam1a, ncor2, ngs, nrxn2a, nsfa, ntrk2b, olfm1b, per1b, per2, rac3b, sema5a,
sema6a, sim1a, slc6a5, slit1a, slit2, smyd1a, snap25a, stmn4, sulf2b, tcf7l2, tefa, tgfbi, vcla, zic1, zic2a, zic3
